Organism: Homo sapiens
Source: Enrichr library Rummagene transcription factors
Set type: gene sets mined from supplementary tables of open-access papers
Resource: https://rummagene.com/

Genes (20):
NUF2 TADA1 MPZL1 POGK ILDR2 RXRG OLFML2B PBX1 XCL1 CREG1 RCSD1 LMX1A POU2F1 MGST3 XCL2 NOS1AP HSD17B7 UAP1 ADCY10 CD247

Gene list: PMC2742312-1479-7364-3-3-221-S3.PDF-32-ATF6 ATF6
Study: PMC2742312
